# Ire1 complex

Organism: Homo sapiens
Source: Gene Ontology annotations
Aspect: cellular component
Evidence codes: NAS non-traceable author statement

A type-I transmembrane protein complex located in the endoplasmic reticulum (ER) consisting of an IRE1-IRE1 dimer, which forms in response to the accumulation of unfolded protein in the ER. The dimeric complex has endoribonuclease (RNase) activity and evokes the unfolded protein response (UPR) by cleaving an intron of a mRNA coding for the transcription factor HAC1 in yeast or XBP1 in mammals; the complex cleaves a single phosphodiester bond in each of two RNA hairpins (with non-specific base paired stems and loops of consensus sequence CNCNNGN, where N is any base) to remove an intervening intron from the target transcript.

Genes annotated directly (1):
- ERN1 (endoplasmic reticulum to nucleus signaling 1): part of, NAS PMID:19328063

Identifier: GO:1990332
Synonyms: ER-bound kinase/endoribonuclease (RNase), inositol-requiring enzyme-1; Ire1 complex dimer; Ire1 complex homodimer; Ire1 complex homooligomer; IRE1 dimer
Parent terms: is a membrane protein complex; is a endoplasmic reticulum protein-containing complex; is a serine/threonine protein kinase complex; is a endoribonuclease complex; part of endoplasmic reticulum membrane
